protein secretion
Danio rerio, ZFIN single-gene phenotypes, by affected structure or process

The controlled release of proteins from a cell.

Identifier: GO:0009306
Parent terms: is a protein transport; is a secretion by cell; is a establishment of protein localization to extracellular region; is a protein localization to extracellular region
Child terms with annotated genes: insulin secretion (1); Wnt protein secretion (1)
Aspect: biological process

Genes whose perturbation gives this phenotype (2):
- col8a1a (collagen, type VIII, alpha 1a): (disrupted) col8a1a<m208/m208> ZDB-PUB-081203-22
- trappc11 (trafficking protein particle complex subunit 11): (disrupted) trappc11<hi1532bTg/hi1532bTg>; mss11Tg ZDB-PUB-160226-3; (disrupted) trappc11<hi1532bTg/hi1532bTg>; lri500Tg ZDB-PUB-160226-3

Further genes annotated to more specific terms (2):
nr4a1 porcn
